Set: TG(24:0/18:4(6Z,9Z,12Z,15Z)/18:3(6Z,9Z,12Z))
Species: Homo sapiens
Database: Harmonizome dataset HMDB Metabolites of Enzymes
Link: http://www.hmdb.ca/metabolites/HMDB47591
Set type: metabolite
Association: protein-metabolite associations by manual literature curation
Measurement: association by literature curation

Genes (34):
- APOA1 (apolipoprotein A1)
- APOA4 (apolipoprotein A4)
- APOA5 (apolipoprotein A5)
- APOB (apolipoprotein B)
- APOC3 (apolipoprotein C3)
- APOE (apolipoprotein E)
- CD36 (CD36 molecule (CD36 blood group))
- CEL (carboxyl ester lipase)
- CES1 (carboxylesterase 1)
- CETP (cholesteryl ester transfer protein)
- CPT1A (carnitine palmitoyltransferase 1A)
- CPT1B (carnitine palmitoyltransferase 1B)
- CPT2 (carnitine palmitoyltransferase 2)
- DGAT1 (diacylglycerol O-acyltransferase 1)
- DGAT2 (diacylglycerol O-acyltransferase 2)
- LIPA (lipase A, lysosomal acid type)
- LIPC (lipase C, hepatic type)
- LIPE (lipase E, hormone sensitive type)
- LIPF (lipase F, gastric type)
- LIPG (lipase G, endothelial type)
- LPL (lipoprotein lipase)
- MGLL (monoglyceride lipase)
- MOGAT1 (monoacylglycerol O-acyltransferase 1)
- MOGAT2 (monoacylglycerol O-acyltransferase 2)
- MOGAT3 (monoacylglycerol O-acyltransferase 3)
- MTTP (microsomal triglyceride transfer protein)
- P4HB (prolyl 4-hydroxylase subunit beta)
- PLB1 (phospholipase B1)
- PNLIP (pancreatic lipase)
- PNLIPRP1 (pancreatic lipase related protein 1)
- PNLIPRP2 (pancreatic lipase related protein 2 (gene/pseudogene))
- PNPLA3 (patatin like domain 3, 1-acylglycerol-3-phosphate O-acyltransferase)
- PNPLA4 (patatin like domain 4, phospholipase and triacylglycerol lipase)
- SLC27A1 (solute carrier family 27 member 1)
